fear response
Sus scrofa, Gene Ontology annotations

The response of an organism to a perceived external threat.

Identifier: GO:0042596
Synonyms: physiological fear response
Parent terms: is a multicellular organismal response to stress
Child terms with annotated genes: behavioral fear response (6)
Aspect: biological process
Evidence codes: IEA electronic annotation

Genes annotated directly (1):
- CRHR1 (corticotropin releasing hormone receptor 1): involved in, IEA

Further genes annotated to more specific terms (6):
MAPK8IP2 MDK A0A287AG14 HTR2C HTR1A DEAF1
